Organism: Homo sapiens
Source: Enrichr library Orphanet Augmented 2021
Set type: genes associated with a disease
Resource: http://www.orphadata.org/

Genes (101):
- HP (haptoglobin)
- SLC5A9 (solute carrier family 5 member 9)
- ABCA9 (ATP binding cassette subfamily A member 9)
- MASP1 (MBL associated serine protease 1)
- HNMT (histamine N-methyltransferase)
- SIGLEC1 (sialic acid binding Ig like lectin 1)
- CLEC10A (C-type lectin domain containing 10A)
- MS4A6A (membrane spanning 4-domains A6A)
- ECM2 (extracellular matrix protein 2)
- C1QC (complement C1q C chain)
- LILRB4 (leukocyte immunoglobulin like receptor B4)
- GPX3 (glutathione peroxidase 3)
- HAAO (3-hydroxyanthranilate 3,4-dioxygenase)
- FMO5 (flavin containing dimethylaniline monoxygenase 5)
- C2 (complement C2)
- LYVE1 (lymphatic vessel endothelial hyaluronan receptor 1)
- DPT (dermatopontin)
- PODN (podocan)
- PDGFRA (platelet derived growth factor receptor alpha)
- CRISPLD2 (cysteine rich secretory protein LCCL domain containing 2)
- FCGR3A (Fc gamma receptor IIIa)
- SERPINF1 (serpin family F member 1)
- TNS1 (tensin 1)
- CES1 (carboxylesterase 1)
- C1QTNF7 (C1q and TNF related 7)
- ITIH5 (inter-alpha-trypsin inhibitor heavy chain 5)
- IGF1 (insulin like growth factor 1)
- PLXDC2 (plexin domain containing 2)
- SOD2 (superoxide dismutase 2)
- LPP (LIM domain containing preferred translocation partner in lipoma)
- STAT2 (signal transducer and activator of transcription 2)
- TMEM176A (transmembrane protein 176A)
- IGSF6 (immunoglobulin superfamily member 6)
- CHI3L1 (chitinase 3 like 1)
- ADH1B (alcohol dehydrogenase 1B (class I), beta polypeptide)
- MS4A7 (membrane spanning 4-domains A7)
- ABCA1 (ATP binding cassette subfamily A member 1)
- CD302 (CD302 molecule)
- ACOX1 (acyl-CoA oxidase 1)
- CD163 (CD163 molecule)
- FAM20A (FAM20A golgi associated secretory pathway pseudokinase)
- ADGRD1 (adhesion G protein-coupled receptor D1)
- LILRB5 (leukocyte immunoglobulin like receptor B5)
- ADCY4 (adenylate cyclase 4)
- COL8A2 (collagen type VIII alpha 2 chain)
- MRC1 (mannose receptor C-type 1)
- IL1R1 (interleukin 1 receptor type 1)
- COL6A6 (collagen type VI alpha 6 chain)
- AQP9 (aquaporin 9)
- ANGPTL1 (angiopoietin like 1)
- ABCA6 (ATP binding cassette subfamily A member 6)
- CYP27A1 (cytochrome P450 family 27 subfamily A member 1)
- CMKLR1 (chemerin chemokine-like receptor 1)
- C3 (complement C3)
- STEAP4 (STEAP4 metalloreductase)
- SLCO2B1 (solute carrier organic anion transporter family member 2B1)
- FPR3 (formyl peptide receptor 3)
- CFB (complement factor B)
- H6PD (hexose-6-phosphate dehydrogenase/glucose 1-dehydrogenase)
- ADAMTSL4 (ADAMTS like 4)
- CD14 (CD14 molecule)
- ASPN (asporin)
- LRRK2 (leucine rich repeat kinase 2)
- LPAR6 (lysophosphatidic acid receptor 6)
- VSIG4 (V-set and immunoglobulin domain containing 4)
- CD36 (CD36 molecule (CD36 blood group))
- CPQ (carboxypeptidase Q)
- RASSF4 (Ras association domain family member 4)
- HGF (hepatocyte growth factor)
- FGL2 (fibrinogen like 2)
- MAF (MAF bZIP transcription factor)
- CP (ceruloplasmin)
- MPEG1 (macrophage expressed 1)
- LRP1 (LDL receptor related protein 1)
- AKAP13 (A-kinase anchoring protein 13)
- XAF1 (XIAP associated factor 1)
- ALDH2 (aldehyde dehydrogenase 2 family member)
- ACSM5 (acyl-CoA synthetase medium chain family member 5)
- C1S (complement C1s)
- CSF1R (colony stimulating factor 1 receptor)
- CLEC1A (C-type lectin domain family 1 member A)
- STAB1 (stabilin 1)
- GPR34 (G protein-coupled receptor 34)
- TMEM176B (transmembrane protein 176B)
- C1QB (complement C1q B chain)
- OLFML1 (olfactomedin like 1)
- ADAMTS2 (ADAM metallopeptidase with thrombospondin type 1 motif 2)
- MS4A4A (membrane spanning 4-domains A4A)
- ACVRL1 (activin A receptor like type 1)
- FAXDC2 (fatty acid hydroxylase domain containing 2)
- ENPP2 (ectonucleotide pyrophosphatase/phosphodiesterase 2)
- FGD4 (FYVE, RhoGEF and PH domain containing 4)
- DCN (decorin)
- A2M (alpha-2-macroglobulin)
- MSR1 (macrophage scavenger receptor 1)
- APOL4 (apolipoprotein L4)
- CFLAR (CASP8 and FADD like apoptosis regulator)
- FOLR2 (folate receptor beta)
- BHMT2 (betaine--homocysteine S-methyltransferase 2)
- C1QA (complement C1q A chain)
- SERPING1 (serpin family G member 1)

Gene set: Enamel-renal syndrome ORPHA:1031
